# BARHL1 (BarH like homeobox 1)

Organism: Homo sapiens
Source: ChEA3, GTEx co-expression library
Content: the 300 genes whose expression follows the factor's most closely across GTEx samples

Co-expressed genes (300):
UNCX, EN2, ZIC2, KCNK9, BARHL2, PRR35, ZIC5, CNPY1, TMEM145, ZIC4, CACNA1A, GRM4, ZIC3, TMEM266, CBLN1, GABRD, LINC02054, TLX3, PPFIA4, ALS2, MTCL1, NEUROD1, MMP24, SRRM3, XKR7,
KCNC1, AKAIN1, TMEM178A, TRIM67, SHF, CRTAM, CBLN3, SLC35F4, GABRA6, MYT1, TIAM1, SHISA8, CCDC175, SRRM4, ZIC1, STRC, VSX1, MIR124-1HG, CAMKK2, PAX6, MTCL2, GRIN2C, RBFOX3, ZFYVE28, CHN2,
TFAP2E, SLC8A2, LINC00304, FGF17, DAB2IP, NRXN2, PKD1, NEUROD2, GRM1, TMC2, FGF3, MICAL2, CKMT1B, CCNP, TRIM3, GACAT2, VAX2, ZBTB18, BRICD5, MCF2L, ADAM11, FSTL5, SKOR1, WSCD2, KCTD2,
FAT2, ETV1, SLC6A7, ACAP3, RGS11, PLK5, NPTX1, ENO2, SYT2, TLE2, CA10, TMEM132E, PRRT2, GALNT9, MDGA1, MAB21L1, KCND2, IGLON5, MEGF11, FAM131C, C20orf204, ADAM22, KCNAB3, CDH22, UBAP1L,
GRIK2, ZNF521, ZP2, CAMK4, RAB37, RNF112, DISP2, CARMIL3, NREP, TNFRSF25, GPR137C, PRKCZ-AS1, LINC02010, PKIB, STXBP5L, SCN2A, PAXIP1, PCDHA8, PCDHGC4, NRXN3, SPTBN4, ELAVL3, PPIP5K1, CLVS2, RIT2,
TUBB4A, LCN8, AMER3, ZNF702P, CHD7, ABCG4, KLHL3, OTX2, SLC22A31, DIRAS2, MORN1, CACNG2, LINC01772, MAPK8IP3, CALN1, TRIM9, GLCE, RASGEF1C, MADD, ZNF382, CERS5, PCLO, PISD, KCNA1, HECTD4,
TMEM151B, PHEX-AS1, RELN, CCDC177, POLB, VWC2, MAST1, SYT4, HPCAL1, ZNF30, GRIA4, STXBP1, SH3GL2, CROCCP3, PAK5, RAB26, PTH2, PLEKHD1, OR1F1, SCRT2, DGCR5, TRIM11, KIAA0513, CDH15, YPEL4,
SYNGR1, IGSF21, ARHGEF33, ADAM20P1, SRGAP3, COL13A1, CPNE9, CLK4, CDH18, STARD4-AS1, CELSR3, RTN4R, ANKS6, ANK3, NPFFR1, CADPS2, PTPRR, ARVCF, KIAA0087, ABLIM1, RHBDL1, KCNK1, VPS53, GPR83, L1CAM,
LINC02552, FGF9, CDR2L, GNG13, STX1B, CNTN6, SLC12A5, RPAP2, MAP3K12, LZTS3, IQSEC3, KCNT1, TRIM46, PRCD, CADM3, PVALEF, KCNJ3, KLC2, SLC1A6, OIP5-AS1, UNC80, POLR3F, NHLH2, KRTAP5-AS1, RIMS1,
SBK1, SFI1, TRPM3, ADAMTS18, GRID2, ATP6V1G2, HTR5A, TRMT9B, TSPAN9, PCDHA5, PCBP4, PVALB, LRRC74BNL, SSPOP, EPB41, STRCP1, TMEM120B, SAMD14, UBASH3B, SKI, PCBP3, KDM4C, PDZD7, MKRN2OS, IGDCC3,
AJM1, CRTC1, PSD3, GRAMD1B, DHDDS, CPLX4, GRIPAP1, MICAL3, PPM1H, MATCAP1, SPOCK2, PPP2R5B, GPR158, CLSTN3, ASIC3, ATP2B2, GOLGA7B, LINC01561, LINC02693, SNAP25, RASGRF1, CXXC5, CHRD, NDUFA6-DT, TDRKH-AS1,
SPHKAP, LDLRAP1, TENM1, FBXO44, GPR162, RUNX1T1, TRANK1, GALNT13, SS18L1, KCTD8, SPTAN1, SYNE1, WFIKKN1, KCTD6, NDRG4, PURG, HCN3, FAM131B, ZNF337, NKX6-3, LINC02110, ACP7, LGALS16, ZNF549, ANKRD18B
